# SEPP1

Organism: Homo sapiens
Source: miEAA, NPInter precursor

microRNAs (2):
hsa-mir-137 hsa-mir-6807
